Organism: Rattus norvegicus
Source: Rat Genome Database disease ontology annotations
Evidence codes: ISO sequence orthology

Genes annotated directly (1):
- Hint1 (histidine triad nucleotide binding protein 1): ISO from CTD PMID:22961002

Further genes annotated to more specific terms (1):
Sord

Disease: Inherited Peripheral Neuropathy
Identifier: DOID:9006079
Parent terms: is a peripheral nervous system disease
Child terms with annotated genes: autosomal recessive distal hereditary motor neuronopathy 8 (1)
